Organism: Caenorhabditis elegans
Source: WormEnrichr library Human Diseases from WormBase 2018
Set type: genes linked to a human disease

Genes (13):
- lev-11 (Levamisole resistant protein 11;Tropomyosin;Tropomyosin isoforms a/b/d/f;Tropomyosin isoforms c/e)
- unc-68 (Ryanodine receptor)
- myo-1 (Myosin-1)
- act-5 (Actin)
- act-1 (Actin-1)
- myo-2 (Myosin-2)
- act-2 (Actin-2)
- unc-54 (Myosin-4)
- myo-3 (Myosin-3)
- myo-5 (MYOsin heavy chain structural genes)
- act-3 (Actin-3)
- act-4 (Actin;Actin-4)
- myo-6 (Myosin motor domain-containing protein;Myosin_tail_1 domain-containing protein)

Gene set: congenital fiber-type disproportion(DOID:0080102)
